Organism: Canis lupus familiaris
Source: Gene Ontology annotations
Aspect: biological process
Evidence codes: IEA electronic annotation

Genes annotated directly (3):
- APOE (apolipoprotein E): involved in, IEA
- DGAT2 (diacylglycerol O-acyltransferase 2): involved in, IEA
- FBN1 (fibrillin 1): involved in, IEA

Further genes annotated to more specific terms (29):
ABCA1, ABCA5, ABCA7, APOA1, APOA2, APOA4, APOA5, APOB, APOC1, APOC2, APOH, APOM, CD36, DGAT1, EHD1, LDLRAP1, LIPC, LIPG, LPCAT3, LPL, MPO, MSR1, MTTP, PLA2G3, PLTP,
PNLIPRP3, SCARB1, SOAT2, VLDLR

GO term: regulation of plasma lipoprotein particle levels
Any process involved in the maintenance of internal levels of plasma lipoprotein particles within an organism.
Identifier: GO:0097006
Parent terms: is a regulation of biological process
Child terms with annotated genes: plasma lipoprotein particle remodeling (16); plasma lipoprotein particle assembly (11); plasma lipoprotein particle clearance (14)
